cellular response to staurosporine
Gallus gallus, Gene Ontology annotations

Any process that results in a change in state or activity of a cell (in terms of movement, secretion, enzyme production, gene expression, etc.) as a result of a staurosporine stimulus.

Identifier: GO:0072734
Parent terms: is a cellular response to alkaloid; is a response to staurosporine
Aspect: biological process
Evidence codes: IEA electronic annotation

Genes annotated directly (2):
- CASP7 (caspase 7): involved in, IEA
- CASP6 (caspase 6): involved in, IEA
